GO term: principal sensory nucleus of trigeminal nerve development
Species: Sus scrofa
Database: Gene Ontology annotations
Description: The process whose specific outcome is the progression of the pontine nucleus over time, from its formation to the mature structure.
Identifier: GO:0021740
Parent terms: is a trigeminal sensory nucleus development
Aspect: biological process
Evidence codes: IEA electronic annotation

Genes annotated directly (1):
- NFIB (nuclear factor I B): involved in, IEA
